Organism: Homo sapiens
Source: ChEA3 tissue library, skin
Content: genes co-expressed with the factor in samples of this tissue

Co-expressed genes (300):
MYLK DDR2 WNT5A MKX TBX5 NID2 MAB21L1 FAM114A1 GPX8 IRAG1 LGALS1 SEPTIN11 CALHM2 THY1 SULF1 MAP1A RAB3B ID2 DRAM1 HOXA11 OLFML3 PCDH18 ATP2B4 VAMP5 GRIA3
NR2F2 TBX4 CDH11 CLIP3 TSHZ1 VKORC1 FBN2 MAP7D3 OSR2 ALPK2 MAGED1 PDGFRA LPAR1 CHN1 FKBP9 MOXD1 CALU APOL2 LAYN FBLN5 MEIS1 TNS3 LMCD1 TWIST1 PAPSS2
CAMK2D MARCKS ADAM33 NEXN LUM TNFRSF11B SHOX2 S1PR3 KIRREL3 ALDH3B1 PRSS12 GPR176 MSRB3 UACA ENPP2 BAG2 DOCK5 PCOLCE TMEM263 SLC22A11 SLIT2 RPL7P26 ARIH2OS SNX6 ISL2
TTC8 VGLL3 PKIG SEC22B TCEAL3 ZCCHC24 GRIK2 GLT8D2 CLMP NUCB2 MOV10L1 CAV1 TPTE2P6 PTGR3 C1orf198 NREP FUT8 PRKCA SELENOM RECK RPS27L SEC31A S1PR2 YIPF5 AC018738.2
GBP3 FAP IFITM2 DPYSL2 NFATC4 RP11-111F16.2 BICC1 WASHC3 COLEC12 ANXA5 PBX1 CDC42EP3 PHACTR2 RPS19P3 AC240274.1 RP11-229P13.2 RP11-288E14.2 PDE5A GAPDHP69 ITGA4 PRRX2 RP11-365F18.3 PKD2 FLT3LG TWSG1
PARVA USP53 PSG5 C12orf75 KANK2 SMARCA1 TTC39C MRGPRF TMEM130 CFI AL049794.1 COL1A2 PXK LAMA4 HECW1 NEK7 RP11-804M7.1 SH3BGRL3 TWIST2 CD99 BSND PHTF2 DNAJB4 EEF1A1P8 TCEAL7
COX7A1 DLC1 TMSB4XP4 ZDHHC8BP FBN1 RP11-553P9.1 TSPAN5 HACD1 RP11-64K7.1 MGST3 HOXA10 SMIM3 RDH10 LMO7 MARCKSL1P2 ACTG1P9 RP11-353H3.1 CFL2 ZYG11A ECI2 SGCE ILK OXTR EFEMP2 SAMD11
RP11-69L16.5 CUL4B LINC03042 ARMC9 SLC25A42 ARHGDIG ACTG1P23 VIT SEMA5A TRHDE TPM2 AC110926.4 DDAH1 CPT1C EHD3 PRR16 CPPED1 NGF TMEM52B RAI14 RUNX1T1 RP11-339A7.1 EEF1A1P14 REXO2 MXRA8
AMD1P4 GAPDHP70 PDGFC DSEL FOXF2 C6orf62 STAT2 MBL1P ANGPT1 SLC8A1 RSPH10B2 TMEM47 HFE PRXL2C SOCS5 AHRR PSMG2 CNN2 MILR1 UCHL1 SYNC EEF1A1P19 PPIL4 TMEM53 CNTNAP1
SGCB RHOBTB3 EEF1A1P38 FMN2 CD248 SNX5P1 CSDC2 C16orf95 ATP1A4 CYP3A43 RP11-58E21.1 CMBL PAMR1 CTC-543D15.1 GATA2 RPSAP53 RPS6P20 LILRA2 MASP1 PHYH MKRN9P DKK1 ASPH CSTL1 GNG11
MIR1915HG FCRL2 SLC41A2 MLXIPL SYT11 SPOCD1 RP11-378G13.2 COPZ2 MORF4L1 BEX3 DACT3 FRG1CP NDUFV2P1 KITLG AC000081.2 WI2-1896O14.1 SH2D4A AC090094.1 EEF1A1P25 PSME2P2 EIF4EP2 BACE1 RPS16P9 EEF1A1P28 RPL7P47
SPCS2P4 SLC66A1LP CALD1 IL10 CCDC159 AL354828.2 SRP14 MTCO3P21 TAF1L RP11-333E13.4 POLN CYP1B1 PRSS40A LSM1 MAP1B P3H3 LBHD1 RP11-270M14.1 TRIOBP DAB2 TCIM PLA2G2C CNPY4 TMEM35B PTEN

Transcription factor: SIM1 (SIM bHLH transcription factor 1)
